Organism: Homo sapiens
Source: Harmonizome dataset Guide to Pharmacology Chemical Ligands of Receptors
Set type: ligand (chemical)
Association: receptor-ligand (chemical) associations by expert curation
Measurement: association by literature curation

Genes (13):
- ADRA2A (adrenoceptor alpha 2A)
- ADRA2B (adrenoceptor alpha 2B)
- ADRA2C (adrenoceptor alpha 2C)
- DRD1 (dopamine receptor D1)
- DRD2 (dopamine receptor D2)
- DRD3 (dopamine receptor D3)
- DRD4 (dopamine receptor D4)
- DRD5 (dopamine receptor D5)
- HTR1A (5-hydroxytryptamine receptor 1A)
- HTR2A (5-hydroxytryptamine receptor 2A)
- HTR2B (5-hydroxytryptamine receptor 2B)
- HTR2C (5-hydroxytryptamine receptor 2C)
- TRPA1 (transient receptor potential cation channel subfamily A member 1)

Gene list: apomorphine
Link: http://www.guidetopharmacology.org/GRAC/LigandDisplayForward?ligandId=33
